Organism: Drosophila melanogaster
Source: FlyBase phenotype annotations (phenotypic class, or the anatomical structure affected)

Genes whose perturbation gives this phenotype (1):
- spdo (sanpodo): spdo<G104> PMID:9550717; spdo<K433> PMID:9550717

Phenotype: abdominal 3 dorsal bipolar neuron dbp
Any abdominal dorsal bipolar neuron dbp (FBbt:00002442) that has its soma located in some larval abdominal segment 3 (FBbt:00001750).
Identifier: FBbt:00002445
Parent terms: is a larval abdominal 3 neuron; is a abdominal dorsal bipolar neuron dbp
